aminoacyl-tRNA editing activity (GO:0002161)
Homo sapiens, miEAA, GO Annotations indirect mature

microRNAs (23):
- hsa-miR-331-3p
- hsa-miR-324-5p
- hsa-miR-193b-3p
- hsa-miR-23b-3p
- hsa-miR-766-3p
- hsa-miR-1976
- hsa-miR-378a-5p
- hsa-miR-124-3p
- hsa-miR-216a-5p
- hsa-miR-6787-3p
- hsa-miR-498-5p
- hsa-miR-1304-3p
- hsa-miR-615-3p
- hsa-miR-1247-3p
- hsa-miR-4279
- hsa-miR-92a-3p
- hsa-miR-4772-3p
- hsa-miR-6736-3p
- hsa-miR-744-5p
- hsa-miR-6722-5p
- hsa-miR-296-3p
- hsa-miR-484
- hsa-miR-6890-3p
